Organism: Homo sapiens
Source: Human Phenotype Ontology gene annotations

Genes with this phenotype in their diseases (3):
- EBP (EBP cholestenol delta-isomerase): X-linked chondrodysplasia punctata 2 (OMIM:302960)
- GNPAT (glyceronephosphate O-acyltransferase): rhizomelic chondrodysplasia punctata type 2 (OMIM:222765)
- HSD17B4 (hydroxysteroid 17-beta dehydrogenase 4): d-bifunctional protein deficiency (OMIM:261515, 12/12)

Further genes annotated to more specific terms (2):
PEX5, PEX2

Phenotype: Calcific stippling
An abnormal punctate (speckled, dot-like) pattern of calcifications in soft tissues within or surrounding bones (as observed on radiographs).
Identifier: HP:0002832
Synonyms: Discrete calcific stippling
Parent terms: is a Ectopic calcification
Child terms with annotated genes: Stippled chondral calcification (2)
